Organism: Mus musculus
Source: miEAA, miRWalk GO mature

microRNAs (2):
- mmu-miR-1a-3p
- mmu-miR-425-5p

microRNA set: GO0003735 structural constituent of ribosome
